regulation of microtubule cytoskeleton organization (GO:0070507)
Caenorhabditis elegans, WormEnrichr library GO Biological Process AutoRIF

Set type: genes linked to the term through PubMed papers that mention both

Genes (10):
gpr-1, kin-1, lig-4, lin-5, nmy-2, nud-1, pph-6, saps-1, zyg-1, zyg-9
